GO term: anterior mRNA localization involved in anterior/posterior axis specification
Species: Drosophila melanogaster
Database: Gene Ontology annotations
Description: Any process in which a mRNA is transported to, and maintained in the anterior portion of the oocyte and/or syncytial embryo contributing to the specification of the anterior/posterior axis.
Identifier: GO:0060813
Synonyms: anterior mRNA localisation involved in anterior/posterior axis specification
Parent terms: is a intracellular mRNA localization involved in anterior/posterior axis specification
Aspect: biological process
Evidence codes: IMP mutant phenotype

Genes annotated directly (1):
- jvl (javelin-like): involved in, IMP PMID:21989913
